Organism: Homo sapiens
Source: Harmonizome dataset GO Biological Process Annotations
Set type: biological process
Association: gene-biological process associations from curated gene annotations
Measurement: association by literature curation

Genes (9):
- SETMAR (SET and mariner transposase domain methyltransferase)
- NYNRIN (NYN domain and retroviral integrase containing)
- KRABD2 (KRAB domain containing 2)
- GIN1 (gypsy retrotransposon integrase 1)
- THAP9 (THAP domain containing 9)
- SMARCB1 (SWI/SNF related BAF chromatin remodeling complex subunit B1)
- BANF1 (barrier to autointegration nuclear assembly factor 1)
- RLF (RLF zinc finger)
- SCAND3 (SCAN domain containing 3)

Gene list: dna integration
The process in which a segment of DNA is incorporated into another, usually larger, DNA molecule such as a chromosome. (Gene Ontology, GO_0015074)
Link: http://amigo.geneontology.org/amigo/term/GO:0015074
